# HEYL (hes related family bHLH transcription factor with YRPW motif like)

Organism: Homo sapiens
Source: ChEA3 tissue library, other lower GI
Content: genes co-expressed with the factor in samples of this tissue

Co-expressed genes (300):
ECM1 IP6K2 OLFM1 ATP1B2 C19orf48P CACNA1G CCDC28B SNHG32 PAGE4 HOXA10 GNL1 CDK4 WBP1 EMILIN3 PMEPA1 TMEM198B B4GALNT4 MDK PTH1R COL23A1 DDAH2 DPP6 F10 CRMP1 GSTM5
RPL30 ING4 PEMT APEX1 BRF2 TMEM9 KLK4 CRABP2 ACD GPX7 TCEAL5 CLEC11A RAB34 NOC2L MAGED4B STMN3 POLR2G PRAF2 WDR46 OLFM2 BOK SSR2 MRPS6 SEC61B DCTN3
BANF1 PPP5C ISLR UBXN1 GET3 COX7A1 SIVA1 KLHL22 TMEM79 RPL41 PPIH IFI27L2 KLF2P2 RBMX2 CACNB3 ANKRD13B GLI1 PRDX2 NT5DC2 SIX5 RPS15A TMEM39B ELFN1 FAH HYI
C12orf57 BEX3 SNRPD2 CNPY4 FBLN7 EBF4 IFITM1 NLGN3 SUMO2 POU2AF3 CCDC74B CA11 NRM CDCA4 PRMT1 RBM4 CTSF MFAP2 USP11 RPS23 RBP1 TMSB15A CZIB LAGE3 PCDHGC3
UQCRH GARIN5A DRAP1 LINGO1 RPL10A LDOC1 AC012314.1 AC012314.2 AC012314.3 AC012314.4 AC012314.5 AC012314.6 G6PC3 OSBPL5 TMED1 BACC1 FOXS1 CDKN2C RPL13A WDR83OS NUBP2 NXN SEC11A RAB24 RTN4R
NDUFA10 RBP7 PHYHIP ERGIC3 MRPL32 LIMD2 NUMBL CUEDC2 TRIP6 PFDN5 KCNIP1 DCTN2 PIMREG RPS17 SNRPA SEZ6L2 FKBP7 RPL5 GALNT17 EFNB3 SYNGR1 DNAJC4 RPLP1 NOB1 DTX1
BCKDHA TCEA2 PLTP RPS20 RPL39L MAGED2 TXN RTL8C NDN CPNE1 RARRES2 KLK6 RAMP1 SNAP47 HAAO STX8 R3HCC1 LY6E CKLF RP11-196G11.1 RPS14 AP2A1 MYG1 RPL23 C1orf54
AKR1B1 POLD2 ZNF581 COX6C HCFC1R1 ISOC2 NPM3 MAD2L2 UQCC2 RPL11 CALB2 SDK2 BRK1 PRSS30P RPS25 DBP RPS29 RASL12 DYRK4 URM1 RPS11 SERPINF1 OAZ2 ATP5PO RPS19
SF3B6 PRCC LRPAP1 LYRM4 P4HA2 CCS ELP6 HSD17B14 PARK7 TIMM22 TP53 NACA NUDT1 COMMD6 ZNF428 PSMB6 PTMS RPS13 CUTA RFXANK POLR2F ZNF511 ERCC1 MRPL22 THYN1
TMEM35B SMO RPL18 USE1 BABAM1 RABAC1 CPZ BAD P3H3 H2AZ1 ECSIT PTN XRCC1 IFITM2 YIPF3 SHC2 HARS1 PNKD TMEM14A TMEM119 EIF3K TRAPPC2L SUPT4H1 STOML2 EMP3
TMUB2 LSM2 STX5 FXYD1 IGFBP2 ARID5A KDELR1 BCL2L12 MXD3 SMARCB1 COL26A1 RPS12 COPS9 PSMB7 AP2S1 PHF5A DNAJC19 SNRPE TMEM132C RNASEH2C SNX17 RPL37 ARMCX6 LINC02572 CMTM3
PSMB5 MLST8 NDUFAF2 TMED9 ALKBH2 RACK1 SARNP EEF1D PPIB CDK20 WHR1 PLEKHH3 RNF25 MZT2B SGF29 DDX50 FLYWCH2 NAT14 UROD RPL31 FNDC5 LSM3 ALDH7A1 ASMTL PIN1
